Organism: Caenorhabditis elegans
Source: Alliance of Genome Resources disease annotations
Evidence codes: IEA electronic annotation

Associated genes (1):
- Y54G2A.18 (Endoplasmic reticulum transmembrane protein): implicated via orthology, IEA based on BCAP31 (Hsa)

Disease: deafness, dystonia, and cerebral hypomyelination
A syndrome characterized by motor and intellectual disabilities, dystonia, sensorineural deafness, white-matter changes and disorganization of the Golgi apparatus that has material basis in heterozygous mutation in the BCAP31 gene on chromosome Xq28.
Identifier: DOID:0112123
Synonyms: BCAP31-related condition; contiguous Abcd1/Dxs1375e deletion syndrome; DDCH; severe motor and intellectual disabilities-sensorineural deafness-dystonia syndrome; severe motor and intellectual disabilities-sensorineural hearing loss-dystonia syndrome
Parent terms: is a X-linked dominant disease; is a chromosomal disease; is a syndrome; is a Multiple Abnormalities
